Organism: Homo sapiens
Source: Harmonizome dataset TargetScan Predicted Nonconserved microRNA Targets
Set type: microRNA
Association: target gene-microRNA associations predicted using nonconserved miRNA seed sequences
Measurement: association by computational motif search

Genes (69):
VMP1, SEC14L1, SYNGR2, EEIG1, ZHX2, PAX6, KCNA3, NDRG4, KAT6B, POLR3F, SOX15, ARRDC4, RAPH1, BTK, BTN2A1, BTN2A2, ADAT3, DENND5B, NSD3, RCN3, IP6K3, HOXA9, NUP210, TOMM6, RGS7,
TMEM102, UMPS, KCNK3, WSCD1, APOBEC3D, DRD5, ACVR1C, CTIF, IGF2BP2, SNTB2, NAA30, ZFP2, TLX3, TMPRSS11E, CDH13, DEPTOR, MUC4, C14orf119, FAM3C, ENSA, SPOPL, ZFP3, CASP14, USP47, FOLR1,
POC1B-GALNT4, TMEM187, ICA1L, SHISA2, GALNT4, NRROS, KCNJ5-AS1, DGCR2, HIPK2, HUS1, LINC02693, CORO1C, GDAP2, SLC44A1, CYP2S1, AIFM3, KIF7, CEBPB, PAICS

Set: hsa-miR-147b
Link: http://www.targetscan.org/cgi-bin/targetscan/vert_70/targetscan.cgi?mirg=hsa-miR-147b
